Gene list: positive regulation of intracellular protein transport (GO:0090316)
Species: Caenorhabditis elegans
Database: WormEnrichr library GO Biological Process GeneRIF
Set type: genes linked to the term through PubMed papers that mention both

Genes (11):
- pmk-1 (Mitogen-activated protein kinase pmk-1)
- tat-1 (Phospholipid-transporting ATPase tat-1)
- fpn-1.1 (Solute carrier family 40 member)
- unc-13 (Phorbol ester/diacylglycerol-binding protein unc-13;Protein kinase C)
- tom-1 (Lethal giant larvae homologue 2 domain-containing protein;V-SNARE coiled-coil homology domain-containing protein)
- sma-6 (Serine/threonine-protein kinase receptor sma-6)
- lst-4 (PX domain-containing protein;Sorting nexin lst-4)
- sma-10 (Leucine-rich repeats and immunoglobulin-like domains protein sma-10)
- unc-18 (Acetylcholine regulator unc-18)
- pmk-3 (Mitogen-activated protein kinase pmk-3;mitogen-activated protein kinase)
- vps-52 (Vacuolar protein sorting-associated protein 52 homolog)
